ZNF697 (zinc finger protein 697)
Homo sapiens, ChEA3 tissue library, ovary

Content: genes co-expressed with the factor in samples of this tissue

Co-expressed genes (300):
MAP4K4, INSYN2B, ARMCX1, MBL1P, SMPDL3A, GRK5, PALM2AKAP2, NAP1L5, SEMA7A, UAP1, ANXA6, IL1A, PTX3, RAB3B, FRMD6, C8orf88, DLC1, LACC1, DPF3, PRKACB, SLC6A15, ANTXR2, RP11-153F5.3, CTD-2372A4.1, TIE1,
CHST11, HSPA8P4, GPR176, GTF2H1, RPLP1P13, POLR3G, ADAMTS6, CH17-13I23.3, FNDC4, ADAMTSL1, ARHGAP24, TRAM2, ADTRP, AKR7A2P1, ZC3H12C, LACTB, PRDM10, RP1-39G22.4, RP11-119H12.4, CEP85L, GBE1, GDAP1, DNMBP, SMURF2, SLC9B2,
FOXL1, TRPV2, KBTBD8, RP3-425C14.6, LRRC8C, TNFRSF10D, PCNPP3, CRACR2A, RAB8B, RGMB, MAPKAP1, L3HYPDH, PGAM1P1, CTNNAL1, CNRIP1, UGCG, PANX1, ASCC3, E2F7, SH2B3, BCAR3, RABEP1, PTPN21, RP11-677M14.6, MSANTD3,
RPL29P19, NT5E, RP1-206D15.5, AC021106.1, HMGN1P18, GPSM1, SACS, C6orf120, ARHGAP18, COX7BP1, NANOGP4, PDCD11, PRKCA, VEGFC, NEMP2, RP3-403A15.5, TFPI2, RECQL, INHBA, ECSCR, ALKBH8, RP4-682C21.2, CCBE1, FAR2, PSD3,
RFTN1, ASB1, ELL2, WASF1, FHOD3, SPOCD1, RAPH1, CDK2AP2P2, PAPSS2, RP11-408I18.9, UBE2FP1, ZNF8-ERVK3-1, FDXR, CPED1, POU4F1, BICD2, SLC35D2, KLHL18, SUSD5, ME3, UBE2V2P3, CTSLP1, NEK1, RP11-548K12.2, GLIPR1,
NPM1P19, RP11-541M12.3, TIPARP, MICAL2, CDV3, RP11-55J15.2, PEAR1, RP11-28B23.1, FJX1, MTND4P7, RP11-454L9.2, KCNMA1, DNAJC1, ZDBF2, SLC35G2, GNA12, PTMAP5, RPEP1, SSR3, FBXL7, RGS20, TTC27, RP11-452J6.2, SLC35G1, ACSL4,
PTGES3P1, CMAS, AC115617.2, MARVELD1, CTB-60B18.10, MPP4, AC098824.6, MB21D2, OSBPL6, RANBP6, KARS1P1, OR8K4P, DUX4L35, PKIA, ZNF511, AVEN, RP11-549B18.3, SNX32, G0S2, ARHGAP42P2, TOX2, SLC4A3, AGGF1, PLK2, HMGB3P2,
Z95114.7, RBM19, RP11-427P5.3, MTND3P23, SDHCP4, PA2G4P2, PTTG1P1, IL31RA, MPP3, CTD-2651B20.4, AC098817.5, NDEL1, NFU1P2, RP11-43P8.2, MMP16, RP5-1059H15.1, VEPH1, SLC39A13, FLNB, SUPT20HL2, MMP3, CTB-60B18.15, CTD-2207L17.1, ODC1, VDAC2P1,
RAB11FIP5, AL135787.1, SRC, PLAU, RP11-2H8.3, AP000654.5, KRTAP4-16, SNAI2, KRR1P1, CITED2, C11orf68, ESM1, HBEGF, IL13RA2, AC018865.5, PCNX1, FOXD1, ITGA6, XXBAC-B476C20.11, RP11-61D1.2, HNRNPA3P10, MYO1B, SRPX, PLEK2, WDR44,
CH17-78J1.1, C6orf58, ZNHIT6, RPL22L1, RP11-745A24.1, RAPGEF4, TXNRD1, WNT5A, AOX1, GOLGA6L10, LYSMD3, AZGP1P2, AC005795.1, RASA1, GPR135, GCKR, NXPE3, RP11-467D10.2, PTCHD3P1, LGALS9DP, AC002519.6, OR7E41P, TMEM200A, EIF4BP2, SPART,
RP11-270F18.2, UGT1A2P, NSMF, BBS7, QSOX2, MMP1, S1PR1, RP11-49I11.3, DDAH1, IL1RAPL1, KRT79, PLIN3, NOC3L, BCL2L10, CCNG1P1, KY, RP11-508N12.3, CYCSP40, H4C16, RRAS2, UTP15, GLYATL1P2, ARHGAP10, SECISBP2, OR13Z1P,
FBXW11P1, ERCC2, TSPYL4, RP11-564C24.1, DIS3, MTCO3P40, MTND4LP9, AMOTL1, RP11-708J19.3, URB1, GSDME, MAN2A1, LAYN, STX2, RP11-1070A24.1, KTI12, UQCRBP2, RP11-340I6.5, RP11-521A24.1, SGTB, EIF3A, RDX, RAD23BP1, HMGB3P20, RP11-576C12.1
